pancreas development
Gallus gallus, Gene Ontology annotations

The process whose specific outcome is the progression of the pancreas over time, from its formation to the mature structure. The pancreas is an endoderm derived structure that produces precursors of digestive enzymes and blood glucose regulating hormones.

Identifier: GO:0031016
Parent terms: is a animal organ development
Child terms with annotated genes: exocrine pancreas development (2); endocrine pancreas development (17); determination of pancreatic left/right asymmetry (5)
Aspect: biological process
Evidence codes: IEA electronic annotation; IEP expression pattern; ISS sequence or structural similarity

Genes annotated directly (2):
- SELENOT (selenoprotein T): involved in, ISS
- PROX1 (prospero homeobox 1): involved in, IEP PMID:11789987; IEA

Genes annotated directly: involved in, IEA (4):
- HNF1B (HNF1 homeobox B)
- PTF1A (pancreas specific transcription factor, 1a)
- HNF1A (HNF1 homeobox A)
- A0A8V0XN14

Further genes annotated to more specific terms (23):
CDK6, CDH2, DLL1, A0A8V0YYW8, PAX6, BMP5, ARX, DNAAF1, MNX1, DSG2, BMP6, NPHP3, ZIC3, RFX6, EIF2AK3, NEUROD1, BMP4, A0A8V0XXN4, WLS, CCDC39, CCDC40, IL6R, FOXA2
